Organism: Homo sapiens
Source: Gene Ontology annotations
Aspect: molecular function
Evidence codes: EXP inferred from experiment; IEA electronic annotation; TAS traceable author statement

Genes annotated directly (2):
- GPD1: enables, TAS PMID:7772607; IEA
- GPD1L: enables, EXP PMID:19666841

GO term: glycerol-3-phosphate dehydrogenase (NAD+) activity
Catalysis of the reaction: NAD+ + sn-glycerol 3-phosphate = dihydroxyacetone phosphate + H+ + NADH.
Identifier: GO:0141152
Synonyms: alpha-glycerol phosphate dehydrogenase (NAD) activity; alpha-glycerophosphate dehydrogenase (NAD) activity; glycerol phosphate dehydrogenase (NAD) activity; glycerol-3-phosphate dehydrogenase (NAD) activity; glycerol-3-phosphate dehydrogenase [NAD+] activity; glycerophosphate dehydrogenase (NAD) activity
Parent terms: is a glycerol-3-phosphate dehydrogenase [NAD(P)+] activity
